ZNF682 (zinc finger protein 682)
Homo sapiens, ChEA3 tissue library, endocrine glands

Content: genes co-expressed with the factor in samples of this tissue

Co-expressed genes (300):
AC006539.3, ZNF594, ZNF350, ZNF300, TP53BP1, ZNF14, FMR1, SPRING1, MED13, GPBP1L1, ZNF721, ATP8A2P2, ATF7IP, TRPC5, ANKRD36B, DPRXP7, DMTF1, OGA, ZNF441, CNTRL, RP11-767N6.2, ZNF649, IQUB, RBM33, PMS2P3,
BRAF, ZNF782, RP11-147L13.7, ZNF136, ASH1L, AC002400.1, FBXW7, ADAM20, ZNF44, CIAPIN1P, BNIP3P16, ZNF776, RP11-1070B7.3, ST6GAL2, PLCG2, KANSL1, KDM6A, VEZF1, OGT, XKR6, TET2, ZNF394, HNRNPCP7, ZNF728, ZHX2,
CCDC17, TET3, OR10AD1, HBP1, AL136097.1, ZNF486, ALK, TAS2R3, SHC4, GAPVD1, XPR1, SCAF8, IKZF2, AKAP9, KMT2A, CENPC, SFPQ, GPCPD1, POLR3DP1, CCDC187, DDX6, KMT2C, ZNF224, RP13-266I11.1, ZNF627,
DNASE1L2, EML4, GREB1L, TENM1, SIPA1L2, RASEF, KMT5A, CTNNB1, PRSS37, KLHL14, REL, ZNF433, NFYA, ZKSCAN8, ZNF736, GATAD2B, SON, DOCK3, CHD2, DNAJC22, PAXBP1, RASAL2, MEX3C, KDM4C, ODC1,
YTHDF2, FHIP1A, SEC61A2, RP1-161N10.1, WDR49, ALG13, SLC68A2P, TNRC6C, XKRX, ATG14, XRCC3, CCDC83, SAMD4A, SMG1P3, ODF2L, RGL4, FNTA, NBPF26, AF131215.1, ZNF484, PHF8, RP11-1070B7.2, FUBP1, ARHGAP5, LRRK2,
POU2F1, RBBP4, TSC1, SLC2A3P2, ZNF652P1, ZNF138, LIN54, RP11-530N7.2, RNF114, M6PR, DOP1A, MYSM1, CTD-2540L5.9, TOGARAM1, RP11-274B21.1, OCLN, AC004980.7, ANKHD1, NONOP2, PSEN1, ZNF727, WDR48, LRIG3, MKRN5P, NAV2,
PLA2G12B, ESYT3, ZFYVE1, FBXL2, NBEA, HECTD2, ZNF789, PEX13, TUT4, ZNF709, ITSN2, ZNF292, GON4L, MCTP2, HNRNPLL, REV3L, ZNF770, INSYN2A, ZNF700, NEU1, LRP4, RRP8, BAZ2B, TNKS, KYAT1,
SKIL, NDUFB4P6, FRMD3, SMG1, SYNJ1, IGF2R, ARL8B, PPM1AP1, CCNH, LYST, ARMCX5, PUM1, RRAGD, MIA, PREPL, PPP6R3, WDR19, DDX18P1, CLIC2, RP11-14I17.1, LRRTM4, KRT8P26, POM121, TRMT44, RPL12P24,
PARP14, TMPPE, RLF, PCM1, KHDC4, SPDYE16, MET, PPP1R15A, MARK2P17, TRRAP, C1GALT1P1, TMBIM6, ZNF91, HRK, ZNF644, KIAA1328, TNKS2, ZNF84, ZNF317, BNIP3P30, MKLN1, PIWIL1, GINM1, PHB1P13, ABI2,
ARL13B, LZTFL1, PGBD2, AC009060.1, RP11-665C16.1, LHX4, PCDH7, EIF4EP1, LINGO3, RPAP2, KCNK5, WDR26, PPT1, MIPOL1, GNRH1, ZNF473, ELF1, NUMB, RP11-1070B7.1, MAP3K19, AC004980.10, HSBP1L1, BLOC1S6, LUC7L2, UFM1,
RP11-437B10.1, RP11-18B3.3, LAMP2, CEP95, CTD-2561J22.2, AKAP17BP, CCDC186, SPTLC3, SNX25, TMEM38B, BOC, MCM7, AP000347.2, HTN1, MSANTD2, TNIK, ANKHD1-EIF4EBP3, ZNF680P1, RP11-248J23.7, PRP4K, SMG1P5, KIDINS220, ZNF35, BMP2KL, RP11-602M11.4,
NUP58, RP11-393I2.2, EYA3, PEAK1, NPAT, CHRM4, QSOX2, RBM39, HYDIN2, STK32A, CHD8, MXD1, BDP1, KLHL11, MTND4P32, HNRNPDLP2, PHB1P12, ZNF772, CUBN, RBM15, PCF11, RP11-173A8.2, PDC, LSMEM1, DPPA2P2
